negative regulation of neuron differentiation
Rattus norvegicus, Gene Ontology annotations

Any process that stops, prevents, or reduces the frequency, rate or extent of neuron differentiation.

Identifier: GO:0045665
Synonyms: down regulation of neuron differentiation; down-regulation of neuron differentiation; downregulation of neuron differentiation
Parent terms: is a negative regulation of cell differentiation; is a regulation of neuron differentiation
Regulates: negatively regulates neuron differentiation
Child terms with annotated genes: negative regulation of mechanoreceptor differentiation (4); negative regulation of photoreceptor cell differentiation (7); negative regulation of stomach neuroendocrine cell differentiation (1); negative regulation of amacrine cell differentiation (2); negative regulation of dopaminergic neuron differentiation (3); negative regulation of forebrain neuron differentiation (3)
Aspect: biological process
Evidence codes: IBA biological aspect of ancestor; IDA direct assay; IEA electronic annotation; IMP mutant phenotype; ISO sequence orthology; ISS sequence or structural similarity

Genes annotated directly (27):
- Ascl1 (achaete-scute family bHLH transcription factor 1): involved in, IDA PMID:17936272; IEA; ISO
- Bex1 (brain expressed X-linked 1): acts upstream of or within, IDA PMID:16498402
- Bmp7 (bone morphogenetic protein 7): acts upstream of or within, ISO | involved in, IEA
- Cav1 (caveolin 1): involved in, IMP PMID:21826216; IMP PMID:23031836
- Cntn4 (contactin 4): involved in, ISO; ISS PMID:14571131
- Dll1 (delta like canonical Notch ligand 1): acts upstream of or within, ISO | involved in, ISS; ISO
- Dmd (dystrophin): involved in, IMP PMID:21668890
- Fmr1 (fragile X messenger ribonucleoprotein 1): involved in, IMP PMID:24338128
- Foxo3 (forkhead box O3): involved in, IMP PMID:23086522
- Gdf11 (growth differentiation factor 11): involved in, IMP PMID:15988002
- Hes1 (hes family bHLH transcription factor 1): acts upstream of or within, ISO | involved in, IBA
- Hes5 (hes family bHLH transcription factor 5): acts upstream of or within, ISO | involved in, ISS; IEA
- Hey1 (hes-related family bHLH transcription factor with YRPW motif 1): involved in, IBA; ISO
- Il1b (interleukin 1 beta): involved in, IDA PMID:22270046
- Itgb1 (integrin subunit beta 1): involved in, IMP PMID:18658130
- Mag (myelin-associated glycoprotein): involved in, IDA PMID:19349915
- Med1 (mediator complex subunit 1): involved in, ISS; IEA; ISO
- Nbn (nibrin): involved in, IMP PMID:17442057
- Notch1 (notch receptor 1): acts upstream of or within, ISO | involved in, IMP PMID:19109527; IEA
- Rap1gap (Rap1 GTPase-activating protein): involved in, IMP PMID:20877310
- Rest (RE1-silencing transcription factor): involved in, IMP PMID:12657670; ISS; IBA; IEA; 1 more
- Rhoa (ras homolog family member A): involved in, IMP PMID:14517206
- Rtn4 (reticulon 4): involved in, IDA PMID:19379790
- Shoc2 (SHOC2 leucine-rich repeat scaffold protein): involved in, IMP PMID:21732489
- Slc6a4 (solute carrier family 6 member 4): involved in, IMP PMID:18573488
- Spag9 (sperm associated antigen 9): involved in, IMP PMID:19959466
- Tp73 (tumor protein p73): involved in, IMP PMID:17353261

Genes annotated directly: acts upstream of or within, ISO (42):
Apbb1, App, Aspm, Casz1, Cd24, Cntn2, Ctdsp1, Ddx6, Eif4e, Eif4enif1, Fezf2, Foxa2, Foxg1, Fuom, Gli3, Gpr37l1, Hmg20a, Hoxa2, Id2, Id4, Irx3, Isl1, Isl2, Jag1, Lbx1,
Lmx1a, Lsm1, Meis1, Mib1, Nkx2-2, Notch3, Nr2e1, Olig2, Pax6, Pbx1, Phox2b, Prpf19, Rmp64, Sox2, Tlx3, Zfp536, Zhx2

Genes annotated directly: involved in, IEA; ISO (4):
- Calr (calreticulin)
- Cdk5rap2 (CDK5 regulatory subunit associated protein 2)
- Disp3 (dispatched RND transporter family member 3)
- Dtx1 (deltex E3 ubiquitin ligase 1)

Genes annotated directly: involved in, ISO (4):
- Dixdc1 (DIX domain containing 1)
- Eif2ak4 (eukaryotic translation initiation factor 2 alpha kinase 4)
- Ptbp1 (polypyrimidine tract binding protein 1)
- Six3 (SIX homeobox 3)

Further genes annotated to more specific terms (10):
- B2m (beta-2 microglobulin)
- Cntf (ciliary neurotrophic factor)
- Dlx1 (distal-less homeobox 1)
- Dlx2 (distal-less homeobox 2)
- Gsk3b (glycogen synthase kinase 3 beta)
- Pou4f2 (POU class 4 homeobox 2)
- Shh (sonic hedgehog signaling molecule)
- Sox8 (SRY-box transcription factor 8)
- Sox9 (SRY-box transcription factor 9)
- Wnt3a (Wnt family member 3A)
